# normal protein secretion

Organism: Schizosaccharomyces pombe
Source: PomBase single-locus phenotype annotations

A cellular process phenotype observed in the vegetative growth phase of the life cycle in which protein secretion is normal (i.e. indistinguishable from wild type).

Genes whose perturbation gives this phenotype (7):
- ryh1 (Rab family GTPase Ryh1): ryh1delta (deletion, gel electrophoresis) PMID:2112088
- gsf1 (protein gsf1): gsf1-AAD-1 (unknown, Not assayed or wild type, Enzyme assay data) PMID:9973368
- mug33 (protein mug33): mug33delta (deletion, Enzyme assay data) PMID:21652630
- vsl1 (SNARE protein Vam7): vsl1delta (deletion, Substance quantification) PMID:25378562
- apl3 (AP-2 adaptor complex subunit Alp3): apl3delta (deletion, microscopy) PMID:26749213
- lvs1 (beige protein 1): lvs1delta (deletion, microscopy) PMID:28944093
- ypt4 (GTPase Ypt4): ypt4delta (deletion, microscopy) PMID:28944093

Identifier: FYPO:0001945
Synonyms: normal protein secretion during vegetative growth
Parent terms: is a normal cellular process during vegetative growth
